Organism: Homo sapiens
Source: Enrichr library miRTarBase 2017
Set type: experimentally supported targets of a microRNA
Resource: http://mirtarbase.mbc.nctu.edu.tw/

Genes (13):
ALG9, EN2, ERCC1, EXOSC10, IPO9, OAZ1, PANK1, SOCS4, SORCS2, TFRC, TGFBI, TPRG1L, YAE1

Gene set: hsa-miR-6070
